# Bed nuclei of the stria terminalis, anterior division, magnocellular nucleus

Organism: Mus musculus
Source: Enrichr library Allen Brain Atlas
Set type: genes expressed above or below the brain average in a brain structure
Resource: http://www.brain-map.org/

Up-regulated or higher (301):
A1bg, Aamp, Adamts18, Adgrg1, Aldh1b1, Ankrd1, Ankrd13d, Ap4m1, Hap1, Aplp1, Apobec4, Ar, Arl10, Arl6, Arvcf, Asb7, Ascl1, Ate1, Atxn10, Avp, Bicdl2, Blcap, Brd1, Bsdc1, C12ORF10,
C17ORF58, C19ORF68, C1ORF194, C20ORF27, C22ORF23, C4ORF33, C5ORF42, Cadm1, Cadps2, Calcr, Cbx5, Cd200, Cd99l2, Cdc7, Cdk5rap1, Cdk5rap3, Cdkn2c, Ceacam20, Cib2, Cirbp, Clu, Cmas, Cnpy4, Col2a1, Col6a2,
Colec11, Cop1, Copg2, Coq7, Coq8b, Coro1c, Cpsf4, Crh, Crim1, Cyp17a1, Dbr1, Ddx39b, Ddx55, Depdc7, Dgkk, Dner, Dock6, Donson, Dync2h1, Ece2, Ecel1, Efna5, Eno4, Epm2aip1, Erp29,
Esr1, Esr2, Esyt3, Faim2, Fam50a, Fam53a, Fbxo10, Fbxo3, Foxf1, Fstl5, Fxyd6, Gabrg1, Gabrq, Gad1, Gad2, Gal, Galr1, Gap43, Gdpd2, Gemin5, Gfra1, Glg1, Gnai2, Gnat3, Gpc3,
Gpr101, Gpr22, Gpx3, Grb10, Grid1, Grik1, Grin3a, Gtf2h2, Ngb, Hbp1, Hdac11, Hdac6, Hip1r, Hk3, Hoxa10, Hsd11b1, Hspa2, Hspe1, Il36a, Isyna1, Itih3, Kazn, KIAA0895, KIAA0930, KIAA1024L,
Kprp, Lmod3, LOC102288414, LOC728392, Lrrc10, Lrrc45, Maged1, Magel2, Magohb, Mapkapk5, Mapt, Mesd, Mest, Mettl1, Mknk1, Mttp, Myl2, Myo1a, N4bp1, Nasp, Ncam1, Ndn, Ndufa12, Nenf, Nlrc5,
Nnat, Npy2r, Nrsn2, Nsfl1c, Nt5c1b, Nts, Oit3, Oprk1, Or4k5, Or51a7, Otof, Otor, Oxt, P2ry2, P3h3, Pak3, Parp8, Pbx1, Pcbp4, Pcdh11x, Pcdh17, Pcdh18, Pcdh7, Pcdh8, Pcdhgc3,
Pcsk1n, Pde11a, Pdia6, Pdzrn4, Peg10, Pex7, Pfdn4, Pfdn5, Pgr, Phc3, Phf13, Phf5a, Pla2g3, Pla2g4f, Pnoc, Podxl2, Prf1, Pkd1, Prlr, Prpf38b, Ptprg, Ptpro, Rab27b, Ralgds, Rbbp6,
Rbm34, Rbm6, Rcn1, Resp18, Rfc5, Rgs10, Rhbdd2, Ring1, Ripk1, Ripk3, Rpf2, Rpl13a, Rpl14, Rps12, Rps15, Rps19, Rps21, Rps24, Rps26, Rps27a, Rps7, Rtl3, Rtl5, Rundc3b, Rwdd2a,
Rxfp3, Rybp, S100pbp, Sdc2, Sec61a2, Sema3c, SERPINA1, Sigirr, Sla2, Slc1a4, Slc32a1, Slc40a1, Slc5a8, Snapc2, Snx31, Xdh, Spcs2, Spint2, Ssbp4, Ssh1, Stox1, Sytl4, Tac2, Tbc1d10c, Tcea1,
Tex22, Tfap2e, Tfcp2, Timp2, Tlr8, Tlr9, Tmed1, Tmem179, Tmem183a, Tmem215, Tmem35a, Tmem59l, Tmem86a, Top1mt, Top3a, Tox4, Trex1, Trh, Trim55, Trim66, Tro, Trp53bp1, Trp73, Trpc5, Trpm5,
Trpm6, Tsn, Tubg2, Txndc11, Txndc2, Txndc5, Tyrp1, Ubl5, Usp11, Usp29, Vat1, Vcl, Vps28, Whamm, Wnt16, Wsb1, Xpc, Xrra1, Zbtb7b, Zcchc12, Zdbf2, Zfhx3, Zfhx4, Zfp518a, ZNF483,
ZNF780A

Down-regulated or lower (300):
Abcd2, Abhd16b, Abhd6, Acacb, Actl6a, Adam18, Adam2, Adamtsl4, Adap2, Adat2, Adora1, Adprhl1, Adsl, Agtpbp1, Alox12b, Amz1, Ang, Armc3, Asb12, Asf1b, Asgr1, Aspg, Atp2c1, Atp7b, Atp8b1,
B3galt4, Bach2, Blzf1, C16ORF72, C16ORF90, C19ORF40, C1qtnf3, C2ORF76, C3ORF20, C4ORF50, Camsap1, Cbln3, Ccdc13, Ccdc60, Cd164l2, Cdh26, Cdk5rap2, Cdon, Cenpw, Cep43, Cep57l1, Cfap100, Ciita, Cisd3, Cldn22,
Clic3, Clpb, Clybl, Coq9, Crisp1, Csta1, Cyb5rl, Cybrd1, CYP2C8, Cysltr1, Dbp, Dck, Dpep1, Dsn1, Duox1, Elp4, Eno1, Ephx3, Ercc6l, Far2, Fbln5, Fbxl15, Fbxo48, Fbxw8, Fsd1l,
Fsip1, Fzd9, Galnt9, Gata6, Gemin6, Gins4, Glrx2, Glrx3, Glrx5, Gml, Gna12, Gnb5, Gpr4, Gramd2a, Grk1, Gtf2a1, Gtpbp1, H2bc7, Hapln2, Has3, Haus3, Helq, Hemk1, Hoxd12, Hs1bp3,
Hsd17b14, Igfals, Il5ra, Insr, Iqck, Iqub, Irag2, Itprid1, Jmjd4, Kazald1, Kcnn1, Kcnu1, KIAA0825, KIAA1522, KIAA2018, Kif13b, Kif6, Klf11, Krt25, Krt31, Krt73, Lamc2, Lamtor3, Large2, Ldlrad3,
Lgals3, Lgi4, Lig4, Lipf, Lipk, Lmf1, Loxl1, Lrguk, Lrrc34, Lrriq3, Lrrtm3, Lta, Man2a1, Manea, Marchf1, Marveld3, Matcap1, Mbd1, Mcm2, Mcm9, Mcts1, Med20, Mex3a, Mknk2, Mos,
Morn5, Mreg, Nek6, Neto2, Nfkbib, Nlrp2, Nod2, Nop10, Notum, Nox1, Npm3, Nrn1l, Nudt22, Nufip2, Nup133, Nup155, Oca2, Ocstamp, Or4d6, Or4e2, OR51T1, Or8d4, Ostn, Otc, Oxnad1,
P4ha3, Padi1, Pafah2, Parp10, Pcdha12, Pcdha2, Pcdhb16, Pcdhga7, Pcdhgb1, PCDHGB3, Pck1, Pdia5, Pear1, Phlda2, Phpt1, Pigg, Pklr, Pkn3, Pla1a, Pla2g2d, Plek2, Pnpla5, Podn, Rpa2, Pop1,
Popdc1, Pou1f1, Pparg, Ppil4, Ppp3cc, Prcp, Prdx4, Prss22, Prss38, Psd4, Ptcd3, Ptges3l, Ptgis, Rab11a, Rap1b, Rasef, Rbbp4, Rbl2, Pan2, Reep4, Rgs3, Rgs6, Rims4, Ropn1l, Rspo4,
Rtel1, Rwdd1, Sardh, Scfd1, Scrt2, Septin5, Sgsh, Siah2, Siah3, Slamf9, Slc38a12, Slc4a5, Slurp1, Smc2, Smpdl3b, Soat1, Socs4, Spa17, Spag6, Spata4, Spice1, Spmip8, Spry1, Ssu72, Stard10,
Sucnr1, Sult2b1, Supt7l, Taar2, Taf2, Tarm1, Tas1r2, Tbc1d8b, Tbl1xr1, Tcf23, Tdrd9, Tfdp2, Tigd5, Tmed6, Tmem116, Tmem232, Tmprss5, Tnfaip8, Tnni2, Tsc22d4, Tsen54, Tspan12, Tubb1, Tubd1, Ube2f,
Ube3b, Ubqln3, Ubxn8, Unc119, Usp44, Utp14a, Vegfd, Vps13a, Vps18, Wdr25, Wdr44, Wwp1, Yeats4, Zbbx, Zbtb10, Zbtb42, Zcwpw1, Zfand2b, Zfp128, Zfp62, Zfp69, Zkscan3, ZNF438, ZNF567, Zranb3
